Organism: Rattus norvegicus
Source: Alliance of Genome Resources disease annotations
Evidence codes: IEA electronic annotation

Associated genes (1):
- Gnas (GNAS complex locus): implicated via orthology, IEA based on GNAS (Hsa)

Disease: pseudohypoparathyroidism type 1C
A pseudohypoparathyroidism that has material basis in a heterozygous mutation on the maternal allele of the GNAS gene on chromosome 20q13.
Identifier: DOID:0051013
Synonyms: PHP1C; PHP IC; Pseudohypoparathyroidism Type IC
Parent terms: is a pseudohypoparathyroidism
